Gene list: Monosomy
Species: Homo sapiens
Database: Harmonizome dataset HuGE Navigator Gene-Phenotype Associations
Description: one chromosome missing from an otherwise diploid chromosome set (Mammalian Phenotype Ontology, MP_0004026)
Set type: phenotype
Association: gene-phenotype associations by automated GWAS curation
Measurement: genetic association by text-mining

Genes (11):
AXIN1 BRAF CTNNB1 HRAS IDH1 KRAS NFE2L2 NRAS PIK3CA PTEN TP53
